heterochromatin assembly
Homo sapiens, Harmonizome dataset GO Biological Process Annotations 2015

The assembly of chromatin into heterochromatin, a compact and highly condensed form that is often, but not always, transcriptionally silent. (Gene Ontology, GO_0031507)

Link: http://amigo.geneontology.org/amigo/term/GO:0031507
Set type: biological process

Genes (8):
BAHD1 BAZ2A CDKN2A CENPV HELLS HMGA1 HMGA2 TNRC18
